GO term: negative regulation of termination of RNA polymerase II transcription, poly(A)-coupled
Species: Rattus norvegicus
Database: Gene Ontology annotations
Description: Any process that stops, prevents or reduces the frequency, rate or extent of termination of RNA polymerase II transcription, poly(A)-coupled.
Identifier: GO:2000805
Parent terms: is a negative regulation of termination of RNA polymerase II transcription; is a regulation of termination of RNA polymerase II transcription, poly(A)-coupled
Regulates: negatively regulates termination of RNA polymerase II transcription, poly(A)-coupled
Aspect: biological process
Evidence codes: IBA biological aspect of ancestor; ISO sequence orthology; ISS sequence or structural similarity

Genes annotated directly (2):
- Scaf8 (SR-related CTD-associated factor 8): involved in, ISS; ISO
- Scaf4 (SR-related CTD-associated factor 4): involved in, ISS; IBA; ISO
